Organism: Homo sapiens
Source: miEAA, miRPathDB GO Molecular function mature

microRNAs (11):
- hsa-miR-149-5p
- hsa-miR-15a-5p
- hsa-miR-15b-5p
- hsa-miR-16-5p
- hsa-miR-195-5p
- hsa-miR-205-5p
- hsa-miR-328-3p
- hsa-miR-34a-5p
- hsa-miR-424-5p
- hsa-miR-497-5p
- hsa-miR-6838-5p

microRNA set: C3HC4-type RING finger domain binding
